receptor-mediated endocytosis
Aspergillus nidulans FGSC A4, Gene Ontology annotations

An endocytosis process in which cell surface receptors ensure specificity of transport. A specific receptor on the cell surface binds tightly to the extracellular macromolecule (the ligand) that it recognizes; the plasma-membrane region containing the receptor-ligand complex then undergoes endocytosis, forming a transport vesicle containing the receptor-ligand complex and excluding most other plasma-membrane proteins. Receptor-mediated endocytosis generally occurs via clathrin-coated pits and vesicles.

Identifier: GO:0006898
Synonyms: receptor mediated endocytosis
Parent terms: is a endocytosis; is a vesicle-mediated transport
Child terms with annotated genes: clathrin-dependent endocytosis (11)
Aspect: biological process
Evidence codes: IBA biological aspect of ancestor; IEA electronic annotation

Genes annotated directly (3):
- ANIA_10804 (battenin family protein): involved in, IBA
- ANIA_00306 (actin-related protein 2/3 complex subunit 2): involved in, IEA
- ANIA_04463 (clathrin heavy chain): involved in, IBA

Further genes annotated to more specific terms (11):
- acnA
- ANIA_00673 (actin-related protein 2)
- ANIA_02050 (clathrin light chain CLC1)
- ANIA_05224 (ENTH domain protein)
- ANIA_07016 (AP-2 complex subunit alpha)
- ANIA_07741 (AP-2 complex subunit mu)
- ANIA_08065 (actin-related protein 2/3 complex subunit 3)
- ANIA_08798 (UBA/TS-N domain protein)
- ANIA_11104 (WASP family protein)
- aps2
- myoA
